# tRNA-dihydrouridine20a synthase activity

Organism: Sus scrofa
Source: Gene Ontology annotations
Aspect: molecular function
Evidence codes: IEA electronic annotation

Catalysis of the reaction: a 5,6-dihydrouracil20a in tRNA + NAD(P) = H+ + a uracil20a in tRNA + NAD(P)H.

Genes annotated directly (1):
- DUS4L (dihydrouridine synthase 4 like): enables, IEA

Identifier: GO:0102266
Parent terms: is a tRNA dihydrouridine synthase activity
